Organism: Drosophila melanogaster
Source: FlyEnrichr library GO Biological Process 2018
Set type: genes annotated to a Gene Ontology biological process

Genes (9):
bsf, CG9705, Fmr1, Lrpprc2, Nab2, osk, PNPase, smg, Suv3

Set: regulation of mRNA stability (GO:0043488)
